Enpp/Carbonic anhydrase-IN-1
Homo sapiens, Probes & Drugs

Targets (5):
- CA2 (carbonic anhydrase 2): biochemical pActivity 6.06
- CA9 (carbonic anhydrase 9): biochemical pActivity 5.99
- ENPP2 (ectonucleotide pyrophosphatase/phosphodiesterase 2): cellular pActivity 5.87
- ENPP1 (ectonucleotide pyrophosphatase/phosphodiesterase 1): cellular pActivity 5.87
- ENPP3 (ectonucleotide pyrophosphatase/phosphodiesterase 3): cellular pActivity 5.52
